Gene set: difference
Species: Homo sapiens
Database: Harmonizome dataset GeneRIF Biological Term Annotations
Set type: biological term
Association: gene-biological term associations from literature-supported statements describing functions of genes
Measurement: association by literature curation

Genes (813):
A2M, ABCA1, ABCA3, ABCB1, ABCC1, ABCC2, ABL1, ACAN, ACAT2, ACE, ACP5, ACSBG2, ACTB, ACVR2A, ADA, ADAM33, ADAMTS13, ADD1, ADGRE4P, ADIPOQ, ADIPOR1, ADM, ADNP, ADNP2, ADRB1,
ADRB2, ADRB3, AFP, AGER, AGO1, AGO2, AGR2, AGT, AGTR1, AGTR2, AHI1-DT, AHR, AIFM1, AKR1B1, AKR1C3, AKT1, ALAD, ALB, ALOX12, ALOX5, ALPL, AMH, ANGPT1, ANGPT2, ANKK1,
ANKS1B, ANXA1, AOC3, APBA2, APC, APLN, APOB, APOBEC3F, APOBEC3G, APOE, APOH, APP, AQP1, AQP4, AR, ARHGAP45, ARHGEF12, ARMS2, ATM, ATP10A, ATP2A1, ATP2B1, ATP7B, ATXN2, ATXN3,
AURKA, AVPR1A, AVPR2, AZGP1, BACE1, BAX, BCL2, BCL2A1, BCL2L1, BCR, BDNF, BGLAP, BIRC2, BIRC3, BIRC5, BIRC7, BMAL1, BMAL2, BMP15, BMP2, BMP4, BMP6, BMX, BRAF, BRCA1,
BRCA2, BRD2, BRDT, BRS3, C3, C9orf72, CA9, CANT1, CARTPT, CASP12, CASP8, CASR, CAV1, CBL, CBS, CCK, CCL2, CCN6, CCNA2, CCND1, CCNE1, CCR2, CCR5, CCR6, CD14,
CD1D, CD22, CD274, CD28, CD36, CD40LG, CD44, CD46, CD55, CD59, CD86, CD8A, CDC42, CDH1, CDH2, CDH3, CDK2, CDK4, CDKN1A, CDKN1B, CDKN1C, CDKN2A, CES1P1, CETP, CFH,
CFHR5, CFTR, CGB3, CHGA, CHI3L1, CHRD, CHRNA10, CHRNA4, CHRNA9, CHRNB2, CHRNG, CHUK, CLASP2, CLDN3, CLDN4, CLOCK, CNDP1, CNR1, COL11A1, COL1A1, COL2A1, COMT, CP, CPB2, CREB1,
CRHR2, CRLF2, CRP, CRYBB1, CRYGD, CSF3R, CST3, CTLA4, CTNNA1, CTNNB1, CTSB, CTSD, CTSH, CTSK, CX3CL1, CX3CR1, CXCL10, CXCL11, CXCL13, CXCL8, CXCR2, CXCR3, CXCR4, CXCR5, CYB5B,
CYCS, CYP11A1, CYP1A1, CYP1A2, CYP1B1, CYP2B6, CYP2C19, CYP2C9, CYP2D6, CYP2E1, CYP3A4, CYP3A5, CYP46A1, CYP7A1, DAPK1, DBI, DDAH2, DEFB1, DEFB103A, DEFB4A, DEFT1P2, DIABLO, DISC1, DLG1, DLL1,
DMBT1, DMD, DNMT3B, DPYD, DRD2, DRD3, DRD4, EBAG9, ECE1, EDN1, EDNRA, EDNRB, EGF, EGFR, EIF2A, EIF3A, EIF4E, EIF4EBP1, EIF4G1, ELANE, ENAM, ENG, ENPP2, EP300, EPAS1,
EPHX1, EPO, EPOR, ERBB2, ERBB4, ERCC1, ERCC2, ERCC5, ESR1, ESR2, ETS1, F10, F11, F12, F13A1, F2, F2RL1, F2RL3, F3, F5, F7, FABP2, FABP4, FABP7, FAP,
FAS, FASLG, FBXW7, FCER1A, FCGR2A, FCGR2B, FCGR3A, FCGRT, FGB, FHL5, FLG, FLT1, FLT3, FLT3LG, FMR1, FOLH1, FOS, FOXP3, FRK, FTO, G6PD, GABRA2, GABRB2, GABRB3, GABRG2,
GAD1, GAD2, GADD45A, GALNT3, GAS2L1, GAS6, GATA1, GCK, GCKR, GDF10, GDNF, GGH, GGT1, GGT2P, GHRL, GJA1, GJA5, GJB2, GJC1, GLO1, GLRA1, GNAS, GOLM2, GOT1, GP6,
GPC4, GPT, GPX1, GRIN3A, GRK2, GRM2, GRM3, GSK3B, GSTA4, GSTM1, GSTP1, GSTT1, GYPA, GYPB, GZMB, H19, H2AZ1, H2AZ2, HAS2, HAVCR1, HBA1, HBG2, HCRT, HEPH, HEXA,
HFE, HGF, HIF1A, HLA-B, HLA-DQA1, HLA-DQB1, HLA-DRB1, HNF1A, HNF1B, HOXD11, HOXD12, HOXD13, HPSE, HRAS, HRH4, HRNR, HSD11B1, HSD17B12, HSD17B2, HSD17B6, HSD17B7, HSPD1, HTR1A, HTR2A, HTR2C,
HTR6, HTRA1, HTT, ICAM1, IFIH1, IFNA1, IFNB1, IFNG, IFNL1, IFNL3, IFNL4, IGF1, IGF2, IGF2R, IGFBP2, IGFBP3, IGH, IKBKB, IL10, IL12B, IL13, IL15, IL17A, IL18, IL1A,
IL1B, IL1R1, IL1R2, IL1RN, IL2, IL23R, IL2RA, IL33, IL3RA, IL4, IL4R, IL6, IL6R, IL6ST, IL7R, INHBB, INPP5B, INS, IRAK1, IRF1, IRF6, IRF7, ITGA1, ITGAM, ITGAV,
ITGB1, ITGB6, IZUMO1, JAK2, KCNA3, KCNH2, KCNN3, KCNQ1, KCNV2, KIR3DS1, KISS1, KIT, KLK3, KLK7, KLRC2, KMO, KRAS, KRT19, KRT23, KRT7, KRT8, L1TD1, LAMP3, LCK, LCT,
LDLR, LEP, LEPQTL1, LEPR, LGALS3, LGALS3BP, LGALS7, LGALS8, LHB, LIN7C, LMNA, LOX, LOXL1, LPA, LPL, LRP1, LTA, LY96, LYZ, MAML1, MAOA, MAOB, MAP3K1, MAPT, MATN1,
MBL2, MC2R, MDM2, MEF2B, MEFV, MGMT, MIB1, MICB, MIF, MIR124-1, MIR130A, MIR137, MIR146A, MIR155, MIR208A, MIR221, MIR328, MIR423, MIRLET7G, MKI67, MLXIPL, MMP1, MMP2, MMP3, MMP7,
MMP8, MMP9, MPC2, MPO, MPP7, MS4A1, MSH2, MSI1, MSI2, MST1R, MSTN, MT-TV, MTHFD1, MTHFR, MTNR1A, MTNR1B, MTOR, MTR, MTRR, MUC1, MUC16, MUC2, MUC5AC, MUC6, MUTYH,
MX1, MYBPC3, MYC, MYH7, MYOC, MZF1, NANOG, NAT1, NAT2, NCOA3, NELL1, NEUROG3, NF1, NF2, NFE2L2, NFKB1, NGF, NGFR, NIBAN1, NLRP3, NME1, NOD2, NOG, NOS2, NOS3,
NOTCH1, NOTCH2, NOTCH3, NOTCH4, NPAS2, NPBWR1, NPHS1, NPHS2, NPPB, NPSR1, NPTX2, NQO1, NQO2, NR1I2, NR3C1, NRP1, NTF3, NTRK1, NUCB2, OAS1, OASL, OGG1, OPRK1, OPRM1, OXTR,
PAEP, PAH, PARK7, PARP1, PAX2, PCNA, PCSK9, PCTP, PDE11A, PDE4D, PDLIM5, PDX1, PDYN, PEA15, PEMT, PER1, PER2, PER3, PGF, PGK1, PICALM, PIK3CA, PINK1, PKM, PLA2G7,
PLAT, PLAUR, POLG, PON1, POU5F1, PPARA, PPARG, PPARGC1A, PPBP, PPP1R1B, PRDX4, PRF1, PRKN, PRL, PRLR, PRNP, PROZ, PRSS1, PSEN1, PSMD10, PTEN, PTGS2, PTPN22, PTPRC, PTPRG,
RAB29, RAB3B, RAD51, RAMP1, RARB, RASSF1, RBMY1A1, RCBTB2, RELA, RELN, RET, RETN, RFC1, RGS2, RGS3, RLN2, RTN3, RTN4, RUNX3, S100A12, S100A2, S100A4, S100A8, S100A9, S100B,
SAA1, SALL4, SCARB1, SCG2, SCN1A, SCN8A, SDC4, SDHB, SELE, SELENOP, SELL, SERPINA1, SERPINB3, SERPINC1, SERPINE1, SERPINF1, SFTPA1, SFTPA2, SFTPB, SIAH1, SIRPG, SLC11A1, SLC18A2, SLC1A6, SLC22A17,
SLC23A1, SLC23A2, SLC25A15, SLC25A2, SLC25A4, SLC28A2, SLC29A1, SLC2A1, SLC30A8, SLC31A1, SLC41A1, SLC4A1, SLC6A2, SLC6A3, SLC6A4, SLCO1B1, SLCO1B3, SMN1, SMN2, SMUG1, SNAI2, SNCA, SOCS1, SOCS2, SOCS3,
SOD1, SOD2, SOST, SOX11, SOX2, SOX9, SPANXC, SPINK1, SPP1, SREBF1, STAR, STAT3, STAT6, STIM1, STIM2, STMN1, STS, STT3A, SULT1A1, SULT1E1, SUZ12, SYN3, TACR3, TAP1, TAP2,
TARBP2, TAS1R2, TAS1R3, TBXA2R, TCF4, TCF7L1, TCF7L2, TDP1, TEK, TERC, TERT, TFF1, TFF3, TFRC, TG, TGFA, TGFB1, TGFBI, THBD, THBS1, THBS2, THPO, THRA, TIMP1, TIMP2,
TIMP3, TJP1, TLE1, TLR2, TLR4, TLR9, TNF, TNFRSF10A, TNFRSF10B, TNFRSF14, TNFRSF1A, TNFRSF1B, TNFRSF4, TNFRSF8, TNFSF10, TNFSF12, TNFSF13, TNXB, TOP2A, TOP2B, TP53, TP73, TPH2, TRIM22, TRPA1,
TRPV5, TSHR, TSLP, TTR, TXN, TYK2, UBA1, UBTF, UCP2, UCP3, UGT1A1, UGT1A6, UGT1A9, UGT2B17, UHMK1, USP26, UTS2, VARS2, VCAM1, VDR, VEGFA, VEGFC, VIPR1, VKORC1, VTN,
VWF, WFDC2, WNK4, WT1, XDH, XIAP, XRCC1, XRCC3, XRCC4, YARS1, ZAP70, ZBTB7B, ZHX2
